decreased mitotic spindle microtubule depolymerization
Schizosaccharomyces pombe, PomBase single-locus phenotype annotations

A cellular process phenotype observed in the vegetative growth phase of the life cycle in which mitotic spindle microtubule depolymerization, i.e. the removal of tubulin dimers from a microtubule in the mitotic spindle, occurs to a lesser extent than normal.

Identifier: FYPO:0004650
Synonyms: decreased mitotic spindle microtubule depolymerisation; decreased mitotic spindle microtubule depolymerization during vegetative growth; decreased spindle microtubule depolymerization during mitotic cell cycle; reduced mitotic spindle microtubule depolymerization
Parent terms: is a abnormal microtubule depolymerization during vegetative growth
Child terms with annotated genes: decreased kinetochore microtubule depolymerization during mitotic metaphase chromosome recapture (1); decreased mitotic spindle microtubule depolymerization during mitotic anaphase A (3)

Genes whose perturbation gives this phenotype (1):
- csi2 (protein Csi2): csi2delta (deletion, microscopy) PMID:25253718

Further genes annotated to more specific terms (4):
ask1, dam1, dis1, klp2
